phosphorelay sensor kinase activity
Aspergillus nidulans FGSC A4, Gene Ontology annotations

Catalysis of the phosphorylation of a histidine residue in response to detection of an extracellular signal such as a chemical ligand or change in environment, to initiate a change in cell state or activity. The two-component sensor is a histidine kinase that autophosphorylates a histidine residue in its active site. The phosphate is then transferred to an aspartate residue in a downstream response regulator, to trigger a response.

Identifier: GO:0000155
Parent terms: is a protein histidine kinase activity; is a molecular sensor activity
Aspect: molecular function
Evidence codes: IBA biological aspect of ancestor; IEA electronic annotation; IGI genetic interaction

Genes annotated directly (3):
- nikA: enables, IEA
- tcsB (putative sensor histidine kinase/response regulator TcsB/Sln1): enables, IGI with UniProtKB:P39928 PMID:12406718; IBA; IEA
- ypdA (protein ypdA): enables, IGI with SGD:S000002394 PMID:15882418

Genes annotated directly: enables, IBA; IEA (13):
ANIA_07945, ANIA_04818, ANIA_04447, ANIA_02363, tcsA, ANIA_02581, fphA, ANIA_06820, ANIA_03214, ANIA_03102, ANIA_04113, pkhB, ANIA_09048
